# Central Neurocytoma

Organism: Homo sapiens
Source: DisGeNET, all sources
Class: Neoplastic Process

Score below 0.1, mostly text-mined (16):
- MKI67 (marker of proliferation Ki-67)
- SYP (synaptophysin)
- MIB1 (MIB E3 ubiquitin protein ligase 1)
- BCL2 (BCL2 apoptosis regulator)
- CALB2 (calbindin 2)
- DAP (death associated protein)
- DAPK1 (death associated protein kinase 1)
- INSM1 (INSM transcriptional repressor 1)
- CD99 (CD99 molecule (Xg blood group))
- SAG (S-antigen visual arrestin)
- OLIG2 (oligodendrocyte transcription factor 2)
- NDRG1 (N-myc downstream regulated 1)
- CHRDL2 (chordin like 2)
- NEUROD4 (neuronal differentiation 4)
- AZIN2 (antizyme inhibitor 2)
- GADL1 (GAD like acidic amino acid decarboxylase 1)

UMLS: C0206719
